Citrobacter koseri: curated Gene Ontology annotations
Source: UniProt-GOA
Evidence codes: IDA direct assay; ISS sequence or structural similarity

pentose-phosphate shunt (biological process, GO:0006098)
- gnd (6-phosphogluconate dehydrogenase, decarboxylating): involved in, ISS

response to antibiotic (biological process, GO:0046677)
- aacA1 (Aminoglycoside N(6')-acetyltransferase type 1): involved in, IDA PMID:2826403

phosphogluconate dehydrogenase (decarboxylating) activity (molecular function, GO:0004616)
- gnd: enables, ISS
